FOXP1-21924763-HESC-HUMAN (part 1 of 2)
Homo sapiens, Harmonizome dataset ChEA Transcription Factor Binding Site Profiles

Study: PMID:21924763
Set type: transcription factor binding site profile
Association: gene-transcription factor binding site profile associations from low-throughput or high-throughput transcription factor functional studies
Measurement: association by data aggregation

Genes (3701):
A2ML1, AAAS, AADAT, AAMDC, AARSD1, AASDH, ABCA3, ABCA5, ABCA7, ABCB10, ABCB4, ABCB6, ABCB9, ABCE1, ABCF1, ABCF2, ABCF3, ABHD11, ABHD12, ABHD13, ABHD14A, ABHD14B, ABHD16A, ABHD17A, ABHD18,
ABHD8, ABLIM2, ABLIM3, ABR, ABT1, ABTB2, ACAA1, ACAD8, ACADSB, ACAP1, ACBD4, ACER2, ACLY, ACO1, ACOT13, ACOT2, ACOT6, ACOT7, ACOX3, ACSM6, ACSS2, ACTB, ACTL10, ACTL6B, ACTN4,
ACTR1A, ACTR3, ACVR1B, ACY1, ADAM15, ADAM17, ADAM23, ADAM9, ADAMTS1, ADAP2, ADAT2, ADAT3, ADCK5, ADD1, ADD2, ADGRB1, ADGRG1, ADGRG3, ADGRG5, ADGRV1, ADHFE1, ADI1, ADISSP, ADK, ADM,
ADM5, ADNP, ADORA1, ADPGK, ADRA1A, ADRA1D, ADRA2A, ADRM1, AFTPH, AGER, AGO1, AGPAT1, AGPAT3, AGTPBP1, AHCTF1, AHCY, AHCYL1, AHDC1, AHNAK, AHSP, AIDA, AIFM2, AIPL1, AIRE, AJUBA,
AK3, AK9, AKAP1, AKAP5, AKAP8L, AKIRIN1, AKR1B15, AKR7A2, AKT1S1, AKT3, ALCAM, ALDH16A1, ALDH3A1, ALDH3B1, ALDH4A1, ALG13, ALG14, ALG3, ALG5, ALG6, ALG8, ALKBH3, ALKBH4, ALKBH5, ALLC,
ALOX12B, ALOXE3, ALPL, AMER3, AMFR, AMH, AMIGO1, AMOTL1, AMOTL2, ANAPC10, ANAPC13, ANAPC16, ANAPC2, ANAPC4, ANGPTL5, ANKAR, ANKK1, ANKLE1, ANKRA2, ANKRD10, ANKRD13B, ANKRD23, ANKRD34A, ANKRD35, ANKRD36,
ANKRD39, ANKRD46, ANKRD53, ANKRD6, ANKRD9, ANTKMT, ANXA11, ANXA9, AP1AR, AP1G2, AP1M2, AP2A1, AP2M1, AP3B1, AP3M2, AP4M1, AP4S1, AP5S1, APBA1, APBB3, APC2, API5, APLF, APLNR, APLP1,
APOA1, APOA4, APOBR, APOC3, APOL1, APOL2, APOO, APP, APPL2, AQP2, AQP5, AQP6, AQR, ARF1, ARF6, ARFGAP3, ARFGEF2, ARFIP1, ARHGAP1, ARHGAP26, ARHGAP4, ARHGAP9, ARHGEF1, ARHGEF11, ARHGEF12,
ARHGEF15, ARHGEF16, ARHGEF17, ARHGEF35, ARHGEF39, ARHGEF5, ARID3B, ARIH1, ARK2N, ARL14EP, ARL2BP, ARL3, ARL4A, ARL6IP4, ARL6IP5, ARMC1, ARMC12, ARMC2, ARMC5, ARPC1A, ARPC3, ARPC4, ARPC4-TTLL3, ARRB1, ARRDC2,
ARRDC3, ARTN, ARX, ASAH1, ASB10, ASB8, ASCC1, ASCL2, ASCL4, ASF1A, ASF1B, ASGR1, ASGR2, ASIC4, ASMTL, ASNS, ASNSD1, ASPDH, ASPG, ASPH, ASPHD1, ASPSCR1, ASXL1, ASXL2, ATAD2,
ATAD2B, ATF3, ATF4, ATF6B, ATG16L1, ATG16L2, ATG2B, ATG4B, ATL3, ATMIN, ATN1, ATOX1, ATP12A, ATP13A1, ATP1A2, ATP2A1, ATP5F1B, ATP5F1D, ATP5MC1, ATP5MC2, ATP5ME, ATP5MGL, ATP5MJ, ATP5PD, ATP5PF,
ATP6V0B, ATP6V1A, ATP6V1C1, ATP6V1D, ATP6V1E1, ATP6V1G2, ATP8B3, ATPAF2, ATR, ATRIP, ATXN7L2, ATXN7L3, AUH, AUP1, AURKB, AUTS2, AXIN2, B3GALNT2, B3GAT2, B3GLCT, B3GNT1, B3GNT6, B3GNT9, B4GALT2, B4GALT5,
B4GALT7, BABAM1, BACE1, BACH2, BAD, BAMBI, BANF1, BANP, BARHL1, BARHL2, BARX2, BAZ2A, BBC3, BBIP1, BBS4, BBS9, BCAN, BCAS4, BCKDHA, BCKDK, BCL10, BCL11A, BCL11B, BCL2L11, BCL2L12,
BCL2L13, BCL2L2, BCL2L2-PABPN1, BCL6, BCL9L, BCLAF1, BECN1, BEST4, BET1L, BFAR, BFSP1, BFSP2, BGLAP, BHLHE40, BICDL1, BICDL2, BIK, BIRC2, BIRC6, BIRC7, BLOC1S5, BLTP2, BMF, BMP2K, BOLA2,
BOLA2B, BOLA3, BORCS6, BPTF, BRD3, BRF1, BRI3, BRI3BP, BRICD5, BRIX1, BRME1, BRMS1, BROX, BSCL2, BSG, BSN, BSPRY, BTAF1, BTBD18, BTBD19, BTBD7, BTG1, C10orf55, C10orf88, C10orf95,
C12orf57, C12orf60, C15orf62, C17orf100, C18ORF21, C18orf54, C19orf73, C1orf115, C1orf174, C1orf35, C1orf52, C1orf56, C1orf94, C1QBP, C1QTNF5, C1QTNF6, C20orf144, C20orf202, C20orf203, C2CD4A, C2orf68, C2orf78, C3AR1, C4orf33, C5AR2,
C8orf58, C8orf76, C9orf50, CA11, CA5A, CA7, CA9, CAB39, CAB39L, CABP1, CACNA1B, CACNA1C, CACNA1G, CACNA1S, CACNG3, CADM1, CADM3, CALB2, CALCOCO1, CALM1, CALM2, CALML6, CAMK2N2, CAMKK2, CAMLG,
CAPN12, CAPN14, CAPNS1, CAPRIN1, CAPRIN2, CARD10, CARD9, CARM1, CARMIL1, CARS2, CASKIN2, CASP3, CASP8AP2, CASP9, CASTOR3P, CATSPERG, CAV3, CBARP, CBLL1, CBLN3, CBR4, CBX2, CBX6, CBX7, CBX8,
CC2D1A, CC2D1B, CCAR2, CCBE1, CCDC102A, CCDC106, CCDC107, CCDC116, CCDC117, CCDC14, CCDC140, CCDC157, CCDC159, CCDC17, CCDC183, CCDC24, CCDC28A, CCDC51, CCDC78, CCDC85B, CCDC86, CCDC9, CCDC92, CCDC97, CCDC9B,
CCN1, CCN2, CCNB1IP1, CCND1, CCNG2, CCNI, CCNK, CCNL1, CCPG1, CCR10, CCT3, CCT6A, CCT8, CD151, CD19, CD248, CD300LD, CD300LD-AS1, CD52, CD68, CD79A, CDC14A, CDC25B, CDC37, CDC37L1,
CDC42BPB, CDC42EP2, CDC42EP4, CDC42SE1, CDC42SE2, CDC50A, CDC73, CDCA3, CDCA5, CDH15, CDH2, CDH24, CDHR2, CDIPT, CDK11A, CDK11B, CDK3, CDK7, CDK8, CDK9, CDKN1C, CDKN2D, CDRT15P3, CDS2, CDX2,
CEACAM16, CEACAM19, CEBPA, CEBPB, CEBPE, CELA1, CELF1, CELSR2, CELSR3, CEMIP, CEND1, CENPA, CENPB, CENPM, CENPT, CENPU, CENPV, CEP120, CEP126, CEP135, CEP164, CEP170, CEP20, CEP250, CEP290,
CEP350, CEP63, CERS2, CETN1, CETP, CFAP100, CFAP184, CFAP298, CFAP65, CFAP70, CFAP97, CFAP97D1, CFB, CFD, CFDP1, CFHR3, CFI, CFL1, CGB3, CGRRF1, CHAC1, CHCHD1, CHCHD3, CHD1, CHD1L,
CHD2, CHD4, CHD7, CHD9, CHIC2, CHMP1B, CHMP2A, CHMP4A, CHMP4B, CHMP6, CHMP7, CHPF, CHPF2, CHRD, CHRDL2, CHRFAM7A, CHRNA1, CHRNA2, CHRNB1, CHRNG, CHST11, CHTF8, CHTOP, CIAO2A, CIB2,
CILK1, CILP2, CIMAP1A, CIMIP2A, CIMIP5, CIPC, CIRBP, CISD3, CISH, CITED2, CKAP2, CKAP5, CKMT1A, CKS2, CLCN2, CLCN3, CLCN6, CLCNKA, CLCNKB, CLDN1, CLDN2, CLDN6, CLDN9, CLEC11A, CLEC16A,
CLEC18B, CLEC18C, CLEC3B, CLIC1, CLIC4, CLIP2, CLK2, CLK3, CLN3, CLN5, CLP1, CLPS, CLRN2, CLSTN1, CLTB, CLTC, CLU, CLUL1, CMC1, CMTR1, CMTR2, CNBD2, CNBP, CNGA3, CNIH1,
CNIH2, CNKSR2, CNKSR3, CNN2, CNNM2, CNOT10, CNOT11, CNOT3, CNOT8, CNPY4, CNST, CNTFR, CNTNAP1, CNTNAP2, CNTNAP3, COA7, COG2, COL11A2, COL12A1, COL13A1, COL1A1, COL22A1, COL26A1, COL5A3, COL6A3,
COMMD2, COMT, COMTD1, COPA, COPG2, COPS2, COPS6, COPS7A, COPS9, COPZ2, COQ4, COQ7, COQ8A, CORO1A, CORO6, COX19, COX20, COX5A, COX6A1, COX8C, COXFA4L2, CPAP, CPEB3, CPED1, CPN2,
CPNE1, CPNE3, CPNE4, CPSF1, CPT1A, CPT1B, CPT1C, CPT2, CRABP2, CRACR2B, CRB2, CRBN, CREB3L4, CREBL2, CRELD1, CRIPT, CRIPTO, CRKL, CRLF1, CRTC2, CRYBA2, CRYBG2, CRYM, CSAD, CSDC2,
CSF3R, CSKMT, CSMD2, CSNK1A1, CSRNP2, CST6, CSTB, CSTPP1, CT62, CTCF, CTDNEP1, CTDP1, CTDSP1, CTDSPL2, CTNNB1, CTNNBIP1, CTRC, CTSW, CTU1, CTU2, CTXN1, CUEDC2, CUL1, CUL3, CUL9,
CUTA, CUX1, CX3CR1, CXCL12, CXCL2, CXorf58, CXXC4, CYB561D1, CYB5D1, CYB5D2, CYB5R3, CYC1, CYGB, CYP11A1, CYP20A1, CYP27B1, CYP2F1, CYP2W1, CYRIB, CYSRT1, CYSTM1, CYTH2, DAAM1, DAB2, DACT3,
DAG1, DALRD3, DAND5, DAPK3, DARS1, DAZAP1, DBF4, DBN1, DBP, DCAF10, DCAF13, DCAF17, DCAF5, DCAF6, DCAF8L1, DCAKD, DCANP1, DCDC1, DCP1A, DCST1, DCST2, DCTD, DCTN3, DCTN5, DCTPP1,
DCXR, DDA1, DDAH2, DDB1, DDIAS, DDIT4, DDN, DDX18, DDX39A, DDX39B, DDX41, DDX46, DDX51, DDX55, DDX59, DECR1, DEDD, DEFA1, DEFA1B, DEFA3, DEFB103A, DEFB103B, DEFB4A, DENND10, DENND4A,
DENND4B, DENND6A, DENND6B, DEPDC1B, DEPDC5, DEPP1, DEPTOR, DERL2, DERL3, DESI2, DET1, DEXI, DGCR2, DGCR6, DGCR8, DGKZ, DHFR2, DHRS13, DHRS3, DHTKD1, DHX15, DHX16, DHX32, DHX33, DHX34,
DHX35, DHX37, DHX40, DHX58, DHX8, DIAPH1, DIDO1, DIMT1, DIPK2A, DIRAS1, DISP2, DISP3, DKK1, DLG4, DLK2, DLL1, DLL3, DLL4, DLX1, DLX2, DMPK, DMRTB1, DNAAF2, DNAAF3, DNAH10,
DNAH8, DNAI1, DNAI4, DNAJB11, DNAJB12, DNAJB2, DNAJB6, DNAJB9, DNAJC10, DNAJC11, DNAJC16, DNAJC17, DNAJC21, DNAJC24, DNAJC6, DNAJC7, DNAL1, DNASE1L2, DND1, DNLZ, DNMT3B, DOCK4, DOK2, DOK3, DOP1A,
DPF1, DPF2, DPH1, DPH2, DPH7, DPP7, DPP8, DPYSL5, DQX1, DRC2, DRG1, DRG2, DSCC1, DSN1, DSTN, DSTYK, DTWD1, DTWD2, DTX4, DUOX1, DUOX2, DUOXA1, DUOXA2, DUS3L, DUSP1,
DUSP10, DUSP11, DUSP16, DUSP23, DUSP3, DUSP4, DUSP6, DVL2, DXO, DYNC1H1, DYNC2I1, DYNC2I2, DYNLL1, DYNLT2, DYNLT4, E2F2, E2F6, E4F1, EAPP, EARS2, EBF1, EBF3, EBF4, ECI1, ECT2,
EDEM2, EEA1, EEF1A1, EEF1AKMT3, EEF1B2, EEF1G, EEF2, EEF2K, EEPD1, EFCAB11, EFCAB13, EFCAB9, EFEMP2, EFHC1, EFNA4, EFNA5, EFNB2, EFNB3, EFR3B, EGFLAM, EGLN2, EGR1, EGR4, EHBP1L1, EHD2,
EHD3, EHD4, EID2, EID2B, EIF1AD, EIF1AX, EIF2B1, EIF2B4, EIF2B5, EIF2D, EIF2S1, EIF3D, EIF3J, EIF4A1, EIF4A2, EIF4B, EIF4E2, EIF4EBP3, EIF4G2, EIF4G3, EIF4H, EIF5A, EIF5B, EIF6, EIPR1,
ELAC2, ELANE, ELAVL3, ELK4, ELN, ELOF1, ELOVL2, ELOVL3, ELOVL5, ELOVL6, ELP5, EMC7, EMILIN1, EML2, EML6, EMP3, ENC1, ENDOV, ENKUR, ENO2, ENOSF1, ENOX2, ENPP3, ENPP7, ENTPD2,
ENTPD4, ENTPD8, ENTR1, ENTREP3, EP400, EPB41L4B, EPB41L5, EPC1, EPC2, EPG5, EPHA3, EPHB4, EPHX2, EPN3, EPO, EPOP, EPRS1, EPS8, EPS8L3, ERBB2, ERBB3, ERBIN, ERCC1, ERG28, ERH,
ERI1, ERLIN2, ERMARD, ERO1B, ERVFRD-1, ESAM, ESCO1, ESRP2, ESYT1, ETFBKMT, ETHE1, EVI5, EVI5L, EVPL, EVX1, EXD2, EXD3, EXO1, EXOC2, EXOC7, EXOSC2, EXOSC3, EXOSC5, EXOSC6, EXOSC8,
EXT2, EXTL2, F2, F3, FAAP100, FAAP20, FADS1, FADS2, FAHD2A, FAHD2B, FAM120B, FAM131B, FAM131C, FAM133B, FAM151B, FAM162A, FAM167A, FAM171A1, FAM186A, FAM186B, FAM187B, FAM199X, FAM216A, FAM217B, FAM219A,
FAM227B, FAM3C, FAM43A, FAM53B, FAM53C, FAM86B1, FAM89B, FAM8A1, FAM90A1, FANCB, FANCG, FANCM, FANK1, FAR1, FAU, FAXDC2, FBF1, FBXL15, FBXL16, FBXL18, FBXL19, FBXL6, FBXL8, FBXO15, FBXO2,
FBXO31, FBXO34, FBXO38, FBXO42, FBXO44, FBXO48, FBXO6, FBXO9, FBXW2, FCAR, FCGR1A, FCGR1BP, FCHO2, FCHSD2, FCSK, FDPS, FDX2, FEM1C, FEV, FGD6, FGF11, FGF12, FGF18, FGF9, FGFBP3,
FGFR2, FGFR3, FHL3, FIBP, FIG4, FIGNL2, FILIP1L, FIRRM, FITM2, FKBP10, FKBP3, FKBP4, FKBPL, FLOT2, FLT3LG, FMC1, FMNL3, FMO5, FMR1, FNBP4, FNDC3B, FNDC5, FNDC8, FNTA, FOS,
FOSB, FOSL1, FOSL2, FOXB1, FOXC2, FOXD1, FOXG1, FOXH1, FOXJ3, FOXL1, FOXN3, FOXP1, FOXR1, FPGS, FRA10AC1, FRAT1, FRAT2, FRG1, FRMPD1, FRS3, FSCN1, FSCN2, FSTL3, FSTL5, FUBP1,
FUZ, FXR1, FXYD3, FYCO1, FZD2, FZD8, G3BP1, G6PC2, G6PC3, GABARAP, GABBR1, GABBR2, GABPA, GABPB2, GABRA5, GADD45B, GADD45G, GAK, GAL3ST3, GALK2, GALNT11, GALNT15, GALNT2, GALR3, GALT,
GAMT, GANAB, GANC, GAP43, GAR1, GAREM1, GARIN4, GARNL3, GARRE1, GARS1, GAS1, GAS2L2, GATA3, GATAD2A, GATC, GATD1, GBA1, GBF1, GCAT, GCHFR, GCLC, GCLM, GDF15, GDF5, GDF7,
GDPD1, GDPD3, GEMIN4, GEMIN5, GEMIN7, GEMIN8, GET1, GET3, GFER, GFOD1, GFOD2, GFPT1, GFUS, GGCX, GGN, GGNBP2, GGT7, GHR, GID4, GID8, GIGYF1, GINM1, GINS1, GIT1, GJB4,
GJB5, GJB7, GJC1, GJC2, GJD3, GLG1, GLI1, GLIS2, GLMN, GLO1, GLRX2, GLT1D1, GLT8D2, GLTP, GLTPD2, GLUD1, GMCL1, GMPR2, GMPS, GNA11, GNA13, GNAI1, GNAI2, GNB2, GNB3,
GNG13, GNG3, GNL1, GNPTAB, GOLGA1, GOLGA6A, GOLGA6B, GOLGA6L10, GOLGA8B, GON7, GOPC, GORASP2, GOSR1, GPAM, GPAT2, GPATCH1, GPD1, GPHRA, GPN3, GPR12, GPR137, GPR153, GPR162, GPR19, GPR20,
GPR62, GPR84, GPRIN1, GPS2, GPSM1, GPSM3, GPT2, GPX4, GRAMD2A, GRAP, GRAPL, GRB14, GRB2, GRIA3, GRID1, GRIN1, GRIN2B, GRK2, GRK4, GRK5, GRM2, GSDMB, GSE1, GSKIP, GSN,
GSPT1, GSS, GSTO2, GSTP1, GSX1, GTF2H2, GTF2H3, GTF2H4, GTF2I, GTF2IRD2, GTF3C2, GTPBP1, GTPBP2, GUCY2D, GUK1, GYS1, H1-0, H1-3, H2AC18, H2AC19, H2AC8, H2BC8, H3C14, H3C15, H3C4,
H4C14, H4C15, HAAO, HABP4, HACD3, HACE1, HAGHL, HAP1, HAPLN3, HAPSTR1, HASPIN, HAUS5, HBP1, HCFC1R1, HCFC2, HCN1, HCN2, HCN3, HDAC3, HDDC3, HDGF, HDGFL2, HDHD5, HEATR4, HEATR5A,
HEBP2, HECTD1, HERC3, HERC5, HERPUD2, HES1, HES3, HES5, HES6, HES7, HEXIM1, HEY1, HIBADH, HIC1, HINT3, HIPK3, HIVEP2, HJV, HLCS, HM13, HMGA2, HMGB2, HMGCL, HMGN2, HMOX2,
HMX2, HNF4A, HNRNPD, HNRNPF, HNRNPH1, HNRNPH3, HNRNPLL, HNRNPU, HNRNPUL2, HOMEZ, HOXC5, HOXC6, HOXC8, HP1BP3, HPCA, HPCAL1, HPD, HPF1, HPS4, HRAS, HS1BP3, HS3ST2, HS6ST1, HSD11B1L, HSD11B2,
HSD17B8, HSDL2, HSF2BP, HSF4, HSP90AA1, HSP90AB1, HSPA1A, HSPA2, HSPA6, HSPB1, HSPB7, HSPD1, HSPE1, HTR5A, HTRA2, HYAL1, HYAL3, IBA57, ICAM3, ICMT, ID1, ID2, ID3, IDE, IDH3A,
IER2, IFFO1, IFI35, IFITM1, IFITM2, IFITM3, IFITM5, IFRD2, IFT20, IFT38, IFT46, IFT56, IGDCC4, IGF1R, IGF2BP3, IGIP, IGSF8, IHH, IK, IKZF5, IL11RA, IL13RA1, IL18R1, IL33R, IL6ST,
IMPDH2, INA, INAFM1, ING1, ING2, ING3, INHBA, INHBC, INHBE, INPP5J, INSIG2, INSR, INTS14, INTS4, INTS5, IP6K3, IPO11, IPO13, IPO5, IPO8, IQCN, IQGAP2, IQSEC3, IREB2, IRF1,
IRF2BP1, IRF3, IRGQ, IRX1, ISG20L2, ISLR2, ITFG2, ITGA10, ITGA4, ITGA6, ITGB1, ITGB7, IZUMO4, JADE1, JADE2, JAK3, JMJD8, JOSD1, JOSD2, JPH4, JTB, JUN, JUND, JUP, KANSL3,
KASH5, KAT14, KAT6B, KAZALD1, KCNA7, KCNAB2, KCNB1, KCNH1, KCNH2, KCNJ1, KCNJ14, KCNJ2, KCNK4, KCNK6, KCNN2, KCNRG, KCTD15, KCTD18, KCTD19, KCTD2, KCTD20, KCTD21, KCTD6, KCTD8, KDF1,
KDM1A, KDM1B, KDM2A, KDM3B, KDM4C, KDM5B, KDM6B, KDSR, KEAP1, KGD4, KHK, KHNYN, KIAA0586, KIF11, KIF12, KIF14, KIF1B, KIF22, KIF26B, KIF27, KIF2A, KIFC1, KIFC2, KIRREL3, KIZ,
KLC2, KLF12, KLF6, KLF9, KLHDC2, KLHDC7B, KLHL12, KLHL15, KLHL22, KLHL28, KLHL4, KLHL7, KLLN, KLRG2, KMT2E, KMT5A, KNSTRN, KPNA2, KPNA3, KPTN, KRABD2, KRAS, KREMEN2, KRI1, KRTAP13-1,
KRTAP5-6, KRTCAP2, KXD1, KYAT1, L1TD1, LAG3, LAMA5, LAMP1, LAMTOR2, LAP3, LARGE1, LARP4, LARP7, LARS2, LAT2, LATS2, LBR, LBX1, LBX2, LCTL, LDB1, LDB2, LDHA, LDHC, LEFTY1,
LEMD2, LETM2, LETMD1, LGALS1, LHB, LHFPL5, LHFPL7, LIG4, LILRA6, LILRB3, LIMA1, LIMS1, LIN28A, LIN54, LIN7B, LIN9, LINC02875, LINC02913, LIX1L, LLGL2, LMAN2, LMBRD2, LMNA, LMNB2, LMNTD2,
LMO1, LMX1B, LOC100132146, LOC653486, LOC728392, LONRF1, LOXL1, LPCAT3, LPIN2, LPIN3, LPXN, LRBA, LRFN3, LRFN5, LRP12, LRP3, LRP4, LRP6, LRRC1, LRRC2, LRRC23, LRRC25, LRRC26, LRRC28, LRRC37A3,
LRRC37B, LRRC45, LRRC4B, LRRC56, LRRC71, LRRC8A, LRRC8E, LRRN4CL, LRWD1, LSG1, LSM11, LSM12, LSM2, LSM7, LSMEM2, LSR, LST1, LTA, LTA4H, LTB, LTBP2, LTBP3, LTBP4, LTBR, LTC4S,
LUC7L2, LY6G6C, LYPLA1, LYRM9, LYSMD3, MACIR, MACROD1, MAD2L1BP, MADCAM1, MAF1, MAFB, MAFF, MAFK, MAK16, MAMDC4, MAML2, MAML3, MAN1B1, MANF, MAP1A, MAP1B, MAP1LC3B, MAP2K1, MAP2K3, MAP2K7,
MAP3K4, MAP3K7CL, MAP4K5, MAP6D1, MAP7, MAP7D1, MAPK14, MAPK8IP1, MAPK8IP3, MAPKAPK3, MAPKBP1, MAPT, MARCKS, MARF1, MARS1, MARVELD3, MASP2, MAST1, MAT2B, MATN2, MAX, MAZ, MBOAT7, MBTPS1, MCCD1,
MCEE, MCEMP1, MCM4, MCM7, MCOLN1, MCUR1, MDC1, MDK, MDM2, MDN1, MDP1, MECR, MED12L, MED13, MED15, MED21, MED23, MED25, MED31, MED4, MEGF6, MEGF8, MEIS1, MEIS2, MEOX1,
MEPCE, MESP1, MEST, METAP1, METAP1D, METAP2, METRN, METTL1, METTL16, METTL17, METTL18, METTL25B, METTL27, METTL2B, METTL3, METTL5, METTL8, MFGE8, MFRP, MFSD8, MGAM, MGARP, MGAT2, MGAT4B, MGAT5B,
MGRN1, MICALL2, MICOS13, MIDN, MIER1, MIF4GD, MIGA2, MIMS1, MIMS2, MIP, MIPEP, MIR1915HG, MIS12, MIX23, MKNK2, MKRN1, MKRN2, MLF2, MLKL, MLLT11, MLN, MLST8, MLXIPL, MMACHC, MMP14,
MMP15, MMP16, MMP17, MMP23B, MMP24, MMP25, MMRN2, MND1, MNT, MOB3A, MOB4, MOGAT3, MORF4L1, MORN1, MORN3, MOSPD2, MPC2, MPDU1, MPHOSPH10, MPHOSPH6, MPIG6B, MPLKIP, MPZ, MRAP, MRFAP1
